Organism: Caenorhabditis elegans
Source: WormEnrichr library GO Molecular Function GeneRIF Predicted zscore
Set type: genes predicted for the term from their co-expression with genes already linked to it

Genes (200):
act-4, act-5, acy-1, acy-3, alp-1, apl-1, apm-1, asb-2, asd-2, atf-4, atgp-1, B0353.1, bam-2, blmp-1, C11E4.6, C15H9.9, C18D11.1, C24A3.2, C44C10.9, C46G7.2, C48E7.1, C51E3.9, cah-4, cal-5, ccch-1,
clik-1, cnb-1, cor-1, cpn-3, cpna-1, D2092.4, deb-1, dim-1, dlk-1, dnj-20, dnj-24, dyc-1, egal-1, egl-13, egl-15, egl-30, egl-44, elt-3, eps-8, exc-7, F11D5.1, F11E6.8, F13C5.5, F14B8.5, F14B8.6,
F22E12.1, F29B9.8, F35A5.1, F35H10.10, F36G3.1, F40A3.6, F42C5.9, F42H10.3, F43B10.1, F44A2.5, F44B9.2, F49E2.2, F49E2.5, fdgt-1, fkh-9, fln-2, fos-1, gei-15, gid-2, gldi-9, gly-6, gsnl-1, gyg-1, his-71, hlb-1,
hlh-30, hsp-12.2, hsp-25, hum-4, ifa-1, ifb-1, ifc-2, iff-2, ifp-1, inx-1, inx-13, inx-5, ipp-5, jph-1, K09A9.6, ketn-1, kin-2, kin-29, kola-1, kvs-5, lim-9, lin-1, lron-9, mab-31, math-41,
mca-2, mct-4, mig-6, mlc-1, mlc-3, mlck-1, mlp-1, mmad-1, mtcl-1, mup-2, mxt-1, nhl-1, nhr-1, nhr-3, nhr-31, nkb-3, nrfl-1, pat-12, pat-2, pat-4, pes-4, pmpl-1, pqn-18, pqn-89, ptp-4A2,
R06A10.4, rcan-1, rfip-1, rga-5, rpl-11.2, rpl-23A.1, rsbp-1, saeg-1, sem-4, set-30, sfxn-5, slc-25A10, snf-11, soc-2, somi-1, sorb-1, spv-1, sup-12, svh-2, T03G6.3, T13C2.3, T13H5.1, T14B1.1, T19C3.4, T19D12.1,
T23E7.2, T24B8.4, tag-278, tag-343, test-1, tmc-2, tmem-24, tni-1, tni-4, tns-1, tnt-3, tnt-4, tsp-14, tsp-15, ttbk-7, twk-18, ucr-2.1, ugt-46, uig-1, unc-112, unc-115, unc-15, unc-43, unc-82, unc-83,
unc-95, unc-96, unc-97, vab-9, vha-12, vha-13, vha-14, vha-15, vha-19, vha-3, vha-5, W05B5.1, W05F2.4, W06H8.6, wdr-62, wrk-1, Y43E12A.2, Y43F8B.1, Y44A6D.3, Y45F10B.13, Y69E1A.5, zig-12, zipt-13, ztf-27, zyx-1

Gene list: tropomyosin binding (GO:0005523)
